Organism: Mus musculus
Source: Enrichr library MGI Mammalian Phenotype 2017
Set type: genes associated with a phenotype

Genes (32):
Cacna1c, Csrp2, Csrp3, Cyp11b1, Dnm1l, Epo, Esr2, Foxm1, Gata5, Hbegf, Ier3, Klf15, Kras, Lama4, Lep, Ltbp4, Mybpc3, Myh10, Myl2, Mylk3, Nek6, Pla2g4a, Ptpn11, Raf1, Sirt7,
Sod2, Sos1, Ttn, Uvrag, Vav2, Vegfa, Xirp2

Gene list: MP:0004564 enlarged myocardial fiber
